extension
Danio rerio, Alliance of Genome Resources curated wild-type expression

The posterior elongated region of the yolk cell that forms during the segmentation period.

Identifier: ZFA:0000106
Synonyms: yolk extension
Parent terms: is a organism subdivision; part of yolk
Aspect: zebrafish anatomy

Genes expressed here (41):
- zgc:153018 (zgc:153018): (Pharyngula:Prim-5, RNA in situ)
- rbp4 (retinol binding protein 4, plasma): (Hatching:Long-pec, RNA in situ) PMID:17945029; (Pharyngula:Prim-5, RNA in situ) PMID:17945029
- ankef1b (ankyrin repeat and EF-hand domain containing 1b): (Pharyngula:Prim-5, RNA in situ) PMID:31520739
- fn1a (fibronectin 1a): (Segmentation:20-25 somites, RNA in situ) PMID:22182522
- itih2 (inter-alpha-trypsin inhibitor heavy chain 2): (Pharyngula:Prim-5, RNA in situ)
- edn1 (endothelin 1): (Pharyngula:Prim-5, RNA in situ) PMID:10934026
- clcn2c (chloride voltage-gated channel 2c): (Hatching:Long-pec, RNA in situ) PMID:25236920
- dct (dopachrome tautomerase): (Hatching:Long-pec, RNA in situ) PMID:18417109
- atp1a1a.1 (ATPase Na+/K+ transporting subunit alpha 1a, tandem duplicate 1): (Pharyngula:Prim-5, RNA in situ) PMID:30933982
- etsrp (ETS1-related protein): (Pharyngula:Prim-25, RNA in situ) PMID:35276066; (Pharyngula:Prim-15, RNA in situ) PMID:35276066; 1 more
- mcoln1a (mucolipin TRP cation channel 1a): (Pharyngula:Prim-5, RNA in situ) PMID:23585356
- gcm2 (GCM transcription factor 2): (Larval:Protruding-mouth, RNA in situ) PMID:15327784; (Pharyngula:Prim-5, RNA in situ) PMID:15327784; 4 more
- tal1 (T-cell acute lymphocytic leukemia 1): (Pharyngula:Prim-15, RNA in situ) PMID:35276066; (Pharyngula:Prim-5, RNA in situ) PMID:35276066; 1 more
- apoa4b.2 (apolipoprotein A4 b, tandem duplicate 2): (Hatching:Long-pec, RNA in situ); (Larval:Protruding-mouth, RNA in situ)
- tktb (transketolase b): (Pharyngula:Prim-5, RNA in situ)
- atp1a1a.2 (ATPase Na+/K+ transporting subunit alpha 1a, tandem duplicate 2): (Pharyngula:Prim-5, RNA in situ) PMID:19268451
- atp6v1ab (ATPase H+ transporting V1 subunit Ab): (Pharyngula:Prim-5, RNA in situ) PMID:19268451
- igfbp5a (insulin like growth factor binding protein 5a): (Pharyngula:Prim-25, RNA in situ) PMID:20081093
- pck2 (phosphoenolpyruvate carboxykinase 2 (mitochondrial)): (Pharyngula:Prim-5, RNA in situ)
- lmo2 (LIM domain only 2 (rhombotin-like 1)): (Pharyngula:Prim-15, RNA in situ) PMID:35276066
- oclnb (occludin b): (Segmentation:14-19 somites, RNA in situ) PMID:25460834
- dao.2 (D-amino acid oxidase, tandem duplicate 2): (Pharyngula:Prim-5, RNA in situ)
- fbp1b (fructose-bisphosphatase 1b): (Pharyngula:Prim-5, RNA in situ)
- foxi3b (forkhead box I3b): (Pharyngula:Prim-5, RNA in situ) PMID:19268451; (Pharyngula:Prim-5, immunohistochemistry) PMID:19268451
- ctsba (cathepsin Ba): (Pharyngula:Prim-5, RNA in situ)
- bcl2l1 (BCL2 like 1): (Pharyngula:Prim-5, RNA in situ) PMID:22537491; (Pharyngula:Prim-15, RNA in situ) PMID:22537491
- tfec (transcription factor EC): (Hatching:Long-pec, RNA in situ) PMID:30286071
- ankef1a (ankyrin repeat and EF-hand domain containing 1a): (Pharyngula:Prim-5, RNA in situ) PMID:31520739
- mmp13a.1 (matrix metallopeptidase 13a, tandem duplicate 1): (Segmentation:14-19 somites, RNA in situ) PMID:15937927
- arhgef25b (Rho guanine nucleotide exchange factor 25b): (Hatching:Long-pec, RNA in situ) PMID:26110643
- oclna (occludin a): (Segmentation:14-19 somites, RNA in situ) PMID:25460834
- sfrp1b (secreted frizzled-related protein 1b): (Hatching:Long-pec, RNA in situ) PMID:16504595; (Pharyngula:Prim-5, RNA in situ) PMID:16504595; 2 more
- mt2 (metallothionein 2): (Pharyngula:Prim-5, RNA in situ) PMID:26198291
- npas4l (neuronal PAS domain protein 4 like): (Pharyngula:Prim-15, RNA in situ) PMID:35276066
- atp6v1aa (ATPase H+ transporting V1 subunit Aa): (Pharyngula:Prim-5, RNA in situ) PMID:30933982
- hebp2 (heme binding protein 2): (Pharyngula:Prim-5, RNA in situ) PMID:21440679; (Segmentation:14-19 somites, RNA in situ) PMID:21440679
- foxi3a (forkhead box I3a): (Pharyngula:Prim-5, RNA in situ) PMID:30933982; (Pharyngula:Prim-5, RNA in situ) PMID:19268451
- angptl2b (angiopoietin like 2b): (Pharyngula:Prim-5, RNA in situ) PMID:16894597; (Segmentation:26+ somites, RNA in situ) PMID:15939380; 2 more
- ncf1 (neutrophil cytosolic factor 1): (Segmentation:14-19 somites, RNA in situ) PMID:15937927
- atic (5-aminoimidazole-4-carboxamide ribonucleotide formyltransferase/IMP cyclohydrolase): (Pharyngula:Prim-5, RNA in situ)
- psap (prosaposin): (Hatching:Long-pec, RNA in situ) PMID:19158429
